Disease: Pontocerebellar hypoplasia type 16
Species: Homo sapiens
Database: Orphanet rare diseases and associated genes
Description: A rare subtype of pontocerebellar hypoplasia (PCH) characterized by an almost complete absence of motor and cognitive development, microcephaly, epilepsy, spastic tetraplegia, vision impairment, extrapyramidal movements, and stereotypies. Brain imaging is distinct from other PCH subtypes and consists of mild-to-severe PCH, ventriculomegaly, thin corpus callosum and hypoplasia and T2-weighted hyperintensity of the basal ganglia and thalamus.
Identifier: ORPHA:728514
Parent terms: is a Pontocerebellar hypoplasia

Associated genes (1):
- MINPP1 (multiple inositol-polyphosphate phosphatase 1): disease-causing germline mutation(s), PMID:33168985
